pattern protein expression variant
Caenorhabditis elegans, WormBase phenotype annotations

Any variation in the cellular or subcellular distribution of a protein compared to that observed in control animals.

Identifier: WBPhenotype:0001408
Parent terms: is a protein expression variant
Child terms with annotated genes: protein subcellular localization variant (312); protein expression ectopic (24)
Further genes annotated only to more specific terms: 311

Genes whose perturbation gives this phenotype (32):
- copb-1 (Coatomer subunit beta): (RNAi) WBPaper00038456
- mig-5 (Segment polarity protein dishevelled homolog mig-5): (RNAi) WBPaper00033015
- pat-3 (Integrin beta pat-3): (RNAi) WBPaper00035117
- ima-3 (Importin subunit alpha-3): (RNAi) WBPaper00005055
- ina-1 (Integrin alpha ina-1): (RNAi) WBPaper00035117
- ran-3 (Regulator of chromosome condensation): (RNAi) WBPaper00026736
- apr-1 (Adenomatous polyposis coli protein;Adenomatous polyposis coli protein-related protein 1): (RNAi) WBPaper00029082
- chc-1 (putative clathrin heavy chain 1): (RNAi) WBPaper00038456
- dpy-7 (Cuticle collagen dpy-7): (RNAi) WBPaper00005747
- duox-2 (NAD(P)H oxidase (H2O2-forming)): (RNAi) WBPaper00005747
- glp-1 (glp-1/Notch intracellular domain): (allele) WBPaper00034719
- ZK742.3 (NADH:flavin oxidoreductase/NADH oxidase N-terminal domain-containing protein): (RNAi) WBPaper00006460
- tim-1 (Protein timeless homolog): (allele) WBPaper00005919
- spd-5 (Spindle-defective protein 5): (RNAi) WBPaper00024378
- ran-5 (RanBD1 domain-containing protein): (RNAi) WBPaper00026736
- lit-1 (Serine/threonine kinase NLK): (allele) WBPaper00003570
- tln-1 (FERM domain-containing protein;I/LWEQ domain-containing protein;Talin central domain-containing protein): (RNAi) WBPaper00035117
- deps-1 (P-granule-associated protein deps-1): (allele) WB:WBVar00000497; (allele) WB:WBVar00000499; (allele) WB:WBVar00000501; 1 more
- copz-1 (putative coatomer subunit zeta): (RNAi) WBPaper00038456
- xpo-1 (Exportin-1 C-terminal domain-containing protein;Importin N-terminal domain-containing protein): (RNAi) WBPaper00026736; (RNAi) WBPaper00006460
- rab-7 (Ras-related protein Rab-7a): (RNAi) WBPaper00028972
- ran-1 (GTP-binding nuclear protein ran-1): (RNAi) WBPaper00026736
- bli-3 (Dual oxidase 1): (RNAi) WBPaper00005747
- tpst-1 (Protein-tyrosine sulfotransferase A): (RNAi) WBPaper00036033
- sec-24.1 (Protein transport protein Sec24C): (RNAi) WBPaper00038456
- ZK742.6 (uncharacterized protein): (RNAi) WBPaper00006460
- ZK742.4 (NADH:flavin oxidoreductase/NADH oxidase N-terminal domain-containing protein): (RNAi) WBPaper00006460
- let-413 (PDZ domain-containing protein;Protein Scribble homolog let-413): (RNAi) WBPaper00004961
- sec-23 (Protein transport protein SEC23): (RNAi) WBPaper00038456
- copb-2 (putative coatomer subunit beta'): (RNAi) WBPaper00038456
- snap-29 (Soluble NSF attachment protein 29): (RNAi) WBPaper00038456
- ama-1 (DNA-directed RNA polymerase II subunit RPB1): (RNAi) WBPaper00005115
